HBP1 (HMG-box transcription factor 1) (part 1 of 2)
Homo sapiens, GTRD 20.06

Method: at least one ChIP-seq meta-cluster of the factor in the promoter, -1000 to +100 bp from the transcription start site

Bound genes (5855):
TM7SF3, NHSL1, PITPNA-AS1, CES3, YAE1, LZTFL1, CLCN7, ZNF92, ELOVL2, PCBP1-AS1, MRPS18C, LINC00528, VPS35L, PSMG4, SNHG17, GUF1, STIP1, MED29, NAT9, TMEM67, GOLGA7B, RNU4ATAC, NFKBIL1, SRF, RN7SL521P,
WDR38, RARS2, CHDH, EAF2, TSLIG1, AP001412.1, SHISA5, CYB5R4, RRAGA, ARFGAP1, CTXN2, CASC11, NUDT16-DT, PLSCR1, CRBN, AC074050.2, MGAT4A, PNPO, TPX2, RBM15-AS1, LOC105372480, ABCB9, TGFBI, CENPS-CORT, AC022509.4,
BPHL, RBFA, DNTTIP2, TACC1, MCOLN1, RAD23A, RN7SL832P, GET4, CCT5, DBI, SF3B4, SLC16A3, HEMK2, HPS4, PSMD8, MEGF8, GRN, SZT2, UBALD2, ZNF341-AS1, NUP107, ENSG00000260927, ADGRF3, CSTF1, ARHGEF17-AS1,
DPY19L3-DT, SKIC2, PWWP2B, NHLRC1, MED23, CENPA, GADD45GIP1, LINC00652, BET1L, H3C10, PSMC2, ENSG00000256950, ENSG00000231294, MX1, RRP15, ZZEF1, C12orf43, SUPT4H1, PUM3, LINC00467, TMEM242, OSBPL9, IL1RAP, VTRNA1-3, NISCH,
ENSG00000179362, ENSG00000276784, CBFA2T2, MRM3, VNN3P, GID8, SIAH1, AC114401.1, MSANTD2-AS1, ZNF609, ABCD4, PDHB, ZNF786, ENSG00000216775, MTX3, DYRK1A, CEP83, NDUFS1, PRMT5, ENSG00000246263, ENSG00000064489, LRRC23, RPS10-NUDT3, ZNF747, H2AC6,
AC084018.1, ENSG00000257433, POLR2J4, RPS29, GDPGP1, ENSG00000225850, FKBP3, RSL1D1, SMARCC2, LRRC1, DFFA, MIF4GD, APOA1, TOMM7, SNRNP200, RNMT, KRT15, FOXJ3, SH3D19, HOXA4, RPS26, MYO1A, BRMS1, FBXW11, CDK1,
SEPTIN1, LAMTOR2, SELENOK, ITGB3BP, BIN3, AC096920.1, ENTPD1-AS1, CMTR2, WDR47, PPP2R5D, TAF12, FBXO45, ZNF649, GTF3C2, VGLL4, PRC1, SCARB2, COP1, TAB1, ENSG00000250362, RRM2B, SLC39A13, ZNF575, DRC4, ATF2,
GTPBP3, LOC100505942, PPP1CB, HS1BP3, TSLIG3B, USP10, ISCA2, SRARP, NUDT21, TIGD1, CTNNA1, ENSG00000260057, ENSG00000272916, ARHGAP11B-DT, B4GALNT1, TMEM181, ENSG00000268750, NUCB1, POMT1, ZFP90, FKBP4, ANKRD40, ENSG00000180385, AC008440.3, VCPIP1,
NOL11, BAK1, PHAX, GRIN1, COPS9, RIF1, EFNA3, TRMT6, SFT2D1, ENSG00000176933, ENSG00000272888, AC079305.1, NKIRAS2, BANF1, G6PD, AL365436.2, STXBP5, CDK5, FRG1HP, EFTUD2, CCNC, LUZP1, TUFM, CPEB4, TMEM134,
MRPL18, CLMN, GLUD1, EML6, CSNK1G3, KLHL18, CASP10, RNF185, EPS8L3, IL5, UBA52, ZNF519, RPS6KB1, DENND10, TTC1, ZNF843, TGS1, ENSG00000176912, YWHAE, ARAP1, TMEM216, TTLL4, ENSG00000257327, LOC124900322, NANS,
IST1, UBE2N, LYPLA1, MIPEP, LINC01664, ARF5, LOC101929698, COX4I1, TRIM67, METTL26, VSNL1, GORAB-AS1, NECTIN2, CNBD2, MCPH1-DT, LOC124904154, FAM20A, PGP, ADAP2, RBBP5, TMED5, ASGR2, LOC124904695, ENSG00000277599, ARHGEF39,
POC1A, ZNF292, DENR, CDC23, GGH, TNFRSF10C, SPOUT1, TOP3B, VWA8, BCAS3, NDC1, HCG9, RPL37, C1orf52, ATP5MF-PTCD1, FZR1, LAMTOR5, SDR39U1, DAPK3, CFAP97, GPBP1, MOGAT3, NDUFA12, AK6, USP40,
CIAO3, LINC01484, SLC36A1, ARL14EP, TNS1, IQCH, KANSL3, GFM1, ZER1, LRRC46, SPRY1, ENSG00000263293, GTF2H1, TYW5, IQGAP3, BRIX1, MIR5787, UQCRC2, RPL35A, ZBTB40, LRWD1, PIK3R4, DEPP1, AOPEP, PIGU,
AC132872.1, XRRA1, THNSL1, JMY, NFYC, PELI1, CWC22, LINC01852, NCOA3, GFI1B, MAPK8IP2, ANXA2, BICRA-AS2, LOC124900291, SAXO1, ALG14, ORMDL1, RPL37A-DT, PRXL2A, XPO1, MEMO1, TBX6, SYNRG, HRAS, CD63,
MRPS25, LINC00680, LOC105377134, NQO2-AS1, USP30, ZNF684, CDCA3, WAS, CFAP69, ETAA1, IL1R1, KIF15, MAGOH-DT, DNM2, FDX2, YTHDF1, PCSK9, DNAJC2, TUBGCP4, SLC30A5, FERMT1, MAP3K9-DT, IPMK, KAZALD1, RSRC2,
UTP25, RNVU1-19, RPL21, ATAD3B, AC021594.2, USH1G, GPN1, MAP1S, SCP2, TP53, PCTP, MED11, RINT1, HACD2, GATAD2A, PRORSD1P, ELP5, TMEM203, MRPL45, ENSG00000261553, FRS2, NOA1, TNFRSF10B, UTP18, SNRNP40,
GTSE1-DT, ENSG00000254692, ENSG00000119812, AC009163.7, LENG8-AS1, NOC3L, MED9, FAM111A, STEEP1, ENSG00000228327, ATP6V0D1-DT, LCK, ALDH4A1, RNVU1-14, MDC1, PSMB4, CNOT10, ZFAND2A-DT, ASNSD1, NEK2, TM7SF2, ANKRD34C-AS1, MRPL15, ENSG00000234494, MKNK2,
PURB, PSMA6, PTK2, FBXW9, TMEM42, NOP53, ANKS4B, PRPF31, AHCTF1, GATB, GATM, TDP1, ZNF615, AHCY, PSMD7, CEP89, AC074032.1, SLC26A1, MIR3153, ZKSCAN5, POU2F1, AC010997.3, TMEM179B, PSMD14, RAN,
DEF8, COX7C, CENPW, NUP214, MECR, RAD1, THEM4, MKKS, COPS4, NUBP2, ZNF892, ENSG00000272752, GMEB2, STAM, CCDC191, USF2, ANKRD23, ENSG00000262481, CUL9, COA5, ENSG00000271888, ENSG00000238287, AL049780.2, LOC124904917, EXOSC9,
KBTBD4, ANKS3, CLPTM1, MTBP, SCD, JMJD6, PPM1B, AC010205.1, ZDHHC6, JMJD1C, SACK1E, FO704657.1, VMA12, ERN1, SHC1, DPY30, FRG1-DT, ATXN2, CFAP418, FLVCR1, TMBIM1, CHD2, CCNK, KMT5A, LOC101929488,
IL1RN, ALKBH1, MIR3912, PTGES3L-AARSD1, ZNF174, RPL9, AC093503.1, POP4, SPICE1, CARD19, CCT6B, CREBRF, ENSG00000260156, HMGA1, SH3YL1, CARHSP1, TMSB10, AC108751.4, PXN-AS1, SUGCT, LUC7L2, ENSG00000229947, MDM2, PLEKHA3, ELP2,
IL4I1, RNVU1-15, ARRB1, PHIP, ENSG00000274430, PDCL3, ZNF200, WDR70, PSMB5, NDOR1, CLK2, RBIS, FIGN, PARL, LOC102723324, APOC2, H6PD, NAA16, ENSG00000282836, CEP170, CREBL2, BRI3, PIK3C3, ZNF235, C22orf23,
ENSG00000223508, DUT-AS1, LOC124901355, AC016773.1, CLOCK, RABGGTB, LENG8, SLC39A4, AC118553.1, RPS6, ENSG00000253196, PSMD3, TMEM50B, ENSG00000255236, GTPBP4, ENSG00000269110, ENSG00000266575, MGST1, AP3B2, RABAC1, TRAPPC3, UTP11, PGRMC1, CKB, PIGBOS1,
NCLN, NPTN, CATSPERG, PHOSPHO2, NDUFA3, METAP1, ALG3, PIGK, ZNF460-AS1, SLU7, ARID2, IDH3B, PAQR4, WRNIP1, HEXA, ITGB4, UROD, U2AF2, HOXB-AS3, FBXO8, SGO2, ZFAND5, COMMD1, EPB41L4B, LLPH-DT,
VPS26C, CDC42, ZSWIM7, XYLB, SNHG3, ENSG00000144455, GPR6, NAA15, ACTR8, UGP2, SLC38A12, RPS15A, CD63-AS1, LRRD1, ENSG00000233797, CCDC18, NSFL1C, SMC3, KCNB1, PSMD9, REX1BD, ZNF554, MRPL55, MFF, NDUFC1,
SEC23IP, MIPEPP3, ENSG00000188002, NOC4L, NEIL3, LANCL1, EMC3, MGME1, GPD1L, TMED10, BAMBI, STAP2, ITPA, ZMIZ1-AS1, ZFP30, CACNB3, SSU72, SLC35D4, PLEKHG4, XRCC4, PUSL1, AP000769.2, SLC38A2, ATG4B, ZNF841,
PACC1, ENSG00000231703, ENSG00000266501, ENSG00000279753, TLR3, HERPUD1, JRK, NDUFC2, RN7SL525P, DUS3L, LINC01970, ORC4, ZNF675, AL031848.2, CTCF, SLC25A26, ENSG00000278400, KCTD13, WASHC4, PDXDC2P-NPIPB14P, ENSG00000228624, ZNF606, ZNF561, KCTD21-AS1, DGCR8,
AC004908.2, SH3GLB1, NR1H3, DYRK2, ENSG00000256028, TTC27, CCDC92B, MICB, WDHD1, UBR2, ATN1, TIMM8B, ERCC8, PCGF1, TAX1BP1, CCNJ, PERP, FKBP5, TSPAN10, RMP64, CELF1, NUFIP1, ZNF639, DAG1, CCND2,
ENSG00000266969, PPP4R3B, RNU4-2, ENPP3, TMEM126A, RCCD1, TECPR2, MPHOSPH10, MCTS2, ENSG00000272438, CTNNBL1, C12orf76, QRSL1, ENSG00000279754, PLEKHM1P1, RAB4B, AL627171.1, CAPZA1, MAF1, SLC2A9-AS1, SCAF11, OGDHL, ANKFY1, ENSG00000205534, CPE,
PNRC1-DT, FOSB, ARID5B, CCDC137, LINC00485, KHSRP, ENSG00000277108, CTDSPL2, UMPS, ZNF528-AS1, ENSG00000271991, KANTR, THYN1, LINC01271, MAT2A, GPHRB, SLC35B3, DHX37, CALM3, TTF1, ALKBH6, WASL-DT, AP1AR, WDR53, PPP3R1,
ACOT7, AL513165.1, TK2, HS3ST5, NAP1L4, NAPG, NUS1, SNRPE, URB2, GARS1, WDR24, TRIM5, SYNJ2, MRPS10, CBX8, TFRC, S100PBP, C11orf68, SLC6A12, GNL2, CDKL4, AC142472.1, LRMDA, STRADB, CFAP20,
IFT140, NAT8, SPEF1, GALT, AGL, ASAP1, DNAI7, ZNF833P, STOM, SMG1P5, CUL4A, TBCEL, UGDH-AS1, CYC1, L3MBTL1, MARCHF6-DT, SMIM15, POLG2, HARS1, SRP9, AC145285.3, AFF4-DT, STK11IP, WDR73, KLHL17,
M6PR, COIL, DIP2A, RNA5SP146, RPL5, TMF1, DNAJC12, ENSG00000278708, MRPS31, PAIP1, TTI2, MIR4522, HPCAL1, BZW2, H4C4, TGIF2, HSF2BP, MRPL58, DCAF16, TPRN, MRPS7, SEMA4C, ENSG00000264772, DNAAF8, HMGCR,
NDUFV1-DT, MTHFR, MASTL, AC068724.1, ACYP2, ATP5MC2, H3C9P, AL583722.2, KIAA0232, ENSG00000257808, PRKDC, ENSG00000163156, ANO7, MYL12-AS1, CENPQ, SLC15A4, BLTP1, CMTM3, SEZ6, TJP1, CLASRP, TRA2A, MRPS27, YDJC, AC116036.2,
BTBD8, SART1, H2AC17, TIAL1, OGFOD1, APTX, TRAPPC14, PIF1, GPATCH3, PMS2CL, FAM86KP, SOCS7, PRCP, CDK8, TOR1B, SYT4, DHRS2, ENSG00000253720, FCF1, UBQLN1-AS1, ISCA1, ACSL3, PLXNB3, SFR1, MRPL44,
COPB1, DCLRE1B, LIPG, DPP3, LTB4R2, AC112907.3, STX10, RNU11, ENSG00000249650, TPST1, RITA1, ALG1, PCBP2, ACTG1, F5, SMIM20, VCPKMT, FBXL12, TAX1BP1-AS1, FRG1CP, DDX49, MRPL40, EIF3I, PPP4C, NXF1,
RABGAP1L-DT, RPS3, ZBTB11-AS1, HSPBAP1, NOP2, PGBD5, AL139099.4, LINC02901, BFAR, ENSG00000234350, TRIP4, RAB24, ASPSCR1, QTRT1, ENSG00000273654, MTMR4, VRK3, SLC35A3, PBX3, PIP4P2, COSMOC, FGA, ARL4A, SNHG7, SASS6,
H2BC9, SMARCD2, THAP1, ARSB, LRR1, ENSG00000279901, SLC39A6, MTX2, ENSG00000268266, ENSG00000260000, EPC1-AS1, HIGD2A, GNPTG, NCKIPSD, RPL22L1, PRIM2, CWF19L1, RRS1, COTL1, LARS1, ENSG00000235944, LINC01778, LINC00240, SEC63, PRPF4,
GOSR1, NCOA5, ENSG00000283580, EMC8, ARRDC3-AS1, NOC2L, COPS7A, MAD2L1, OTOP2, UBE4A, MYO15B, OTUD6B, BTBD16, PPIB, KLHDC10, AC135048.3, TLCD1, ENSG00000224897, CDIN1, BAZ2A, ARF3, ERCC6L2-AS1, DCBLD2, ENSG00000249673, OSGEPL1-AS1,
ENSG00000225138, ENSG00000272853, YWHAQ, EP300, LINC02777, SYNJ2BP, RPL4, AL161756.1, ZSCAN16-AS1, ATXN7L3B, REPIN1, PLK4, GYG1, DMTF1, CHSY1, TK1, MOCOS, PSMC3, IDH1, AC020978.4, WDR35, GNG4, BAIAP2, RPL17-C18orf32, HM13-IT1,
ENSG00000250222, ZNF584, POR, BRWD1, SETD5, KCTD16, TTC39C, RC3H1, MCM7, GOLGA1, ZRANB3, RPS10, CENPBD1P, CPAP, SNORD55, GPT2, GFOD3P, S100P, POLH, RN7SL2, PSMD1, WDR43, UBE2C, DPF1, AL596094.1,
NUDCD2, HERC3, LRRC51, ARL5A, HOXC-AS2, SPC25, UAP1, FASN, PCF11, APOA2, PRPF40A, TRMT10C, VPS26B, NUDT16, AP5S1, MPND, LONP2, MIA3, RAD23B, Z99572.1, KDM4A, SLC30A7, RNF103, DHX29, ENSG00000100101,
TNRC6C, UQCC5, REXO4, INHBE, TXNDC11, CD164, EPM2A-DT, GPALPP1, EMSY, BUB1B, CTBS, CASP8, CENPP, AC007637.1, TEDC1, RPLP1, ETHE1, HES1, CNP, ARFRP1, SNAPC5, SNORD26, SENP1, ENSG00000262099, WTAP,
ENSG00000255104, NIPSNAP2, WDR18, DOLK, VRK2, MRPL16, PIK3IP1, WDR36, C8orf82, C2, ZNF576, BICDL1, NAPA, GPD1, ENSG00000267001, DIAPH1, ENSG00000259235, GNPAT, RRP8, EFCAB7, NFKBIZ, ZNF343, SLC25A3, ZBTB35, PARP1,
CCNI, VAMP8, CIP2A, METTL5, WEE1, IFT38, RHOT2, TSPYL2, ATAD2B, SNRPA1, MRS2, ENSG00000159216, C16orf46, XNDC1N, DMAC2L, ENSG00000256825, RRN3, BCL2L2-PABPN1, ROBO1, AL157400.3, ACOT13, TBC1D19, EXT1, METTL4, GCDH,
UNC80, ZCCHC7, BRAP, DNPH1, HNRNPD, HPD, NUDT15, CUL2, DIXDC1, VPS13D, ENSG00000269026, FNDC3B, SLC35H1, STEAP2-AS1, GIHCG, LOC127814295, SPACA5, STKLD1, TBXAS1, THAP5, TGIF2-RAB5IF, RAB21, LHFPL5, TRAPPC6B, GCFC2,
BNIP2, GLOD4, CCAR2, MCRS1, ITFG2-AS1, TMEM68, VRTN, FAM8A1, ENSG00000255835, DDX19B, ZNF446, TTC4, CISD1, KIF4A, SMOX, MAIP1, FAM174B, FAM117A, MARS1, BUD13-DT, DNAL1, STT3A, BLOC1S6, C9orf43, ARIH1,
PAK2, MRPL2, RRP1, MRPL35, WSB1, MCM3AP, SOX13, KDM5B, EEFSEC, DRAP1, ZNF587B, BAHCC1, LDHA, NT5DC3, PRR11, REV3L, EMC7, MAPDA, ENSG00000230695, LRRC41, EBAG9, ANO6, FANCB, UBIAD1, ARHGAP40,
CRACR2B, ASF1B, PSMC3IP, NAGPA, ENSG00000237854, MXRA7, NRP1, SLC4A2, OMA1, PKIG, MTMR9, CENPB, ISY1-RAB43, MAP3K9, MPV17L, INTS4, ZNF431, DUT, EFNA1, APAF1, NR1H2, ENSG00000228265, ENSG00000204055, PHACTR4, KRT8,
SETD6, FTL, Y_RNA, MED18, BAX, AC068205.2, PYCR3, STX2, CXXC1, LOC100288637, AC008750.5, ZMAT2, C2orf42, USP19, LDLR, NRSN2-AS1, AL080276.2, ADPRM, AC025048.1, SSBP3, URM1, BCL2L11, DDX54, KCNC1, OSGIN1,
GEMIN2, SRP68, SDAD1, CORO1A, ATP1B3, RARA, DCLRE1C, TTC33, POC5, CEP44, TMEM260, G6PC3, ENSG00000267750, ENSG00000261423, BMI1, STAT3, PPAN-P2RY11, OSBPL7, ENSG00000270316, SMG8, ENSG00000272677, HAUS5-DT, DYNC2I1, STAM-DT, COX15,
SAMD4B, RNF149, MRPL33, LRP2BP, ZNF432, HGD, ENSG00000224467, SHMT1, AL353771.1, ZNF426-DT, GPR35, PSME3, FIGNL1, MIR3189, KRABD2, POLR2F, ENSG00000255921, AC100835.1, AKR1B1, DR1, SPOP, NSG2, ALAD, TTC23L-AS1, RRBP1,
ENSG00000268790, DDB1, SNX25, CAPNS1, CFAP52, WHAMM, ZNF350, EDC4, SETD4, BORA, IFT56, DDX55, NUDT9, P2RX6, TARS2, SS18L1, DNAJA3, MRPS2, SIVA1, HAPSTR1, RNF25, TKT, SYNDIG1L, PIDD1, SEC24A,
RFFL, SPAST, COMMD4, BIRC2, BSN-DT, KATNA1, ENSG00000225640, ABCA15P, ARMH4, VTRNA1-1, LOC100505985, DPAGT1, KIF20B, BAG4, TMEM209, ENSG00000116957, LINC03011, AF129075.2, AP000640.1, CKAP2L, ATP6V1B2, NOL8, ENSG00000257155, YARS1, EME2,
SNORD58A, CSPP1, PMEL, CERS6, SULT6B1, GNS, LMLN, LOC100422399, FABP1, SF3B3, PRKN, ITPKA, TBC1D13, PPFIA3, AC073389.1, PTDSS1, AC010336.2, IL17D, HELB, GDF15, ENSG00000200084, ATP5MF, DNPEP, ACBD5, ENSG00000224093,
NCAPG, ATP6V0E1, UBA2, MRPL9, GPR78, PRRT1B, ENSG00000226803, PDS5A, TVP23C, SARAF, ZNF34, CPSF6, RGS5, RFX3, JARID2, ZCCHC4, SPPL3, HNRNPH1, ENSG00000257800, MICU1, TFEB, MRPL13, PAH, SET, RNGTT,
GTF2IP12, SUMO1, NACA, ENSG00000270136, PPID, ZNF3, ZNF746, DDX41, NPM1, ENSG00000269859, FBXL8, C2orf69, DPY19L4, ENSG00000250264, RNF115, NOCT, CDC16, ZSWIM1, RBM42, ANKRD12, PMAIP1, RNU1-1, ZNF619, ABCC12, IGF2R,
PEX19, MYG1, TMEM101, CHKA, CDC25A, N4BP1, MRPL39, PDXDC2P, RIN1, AC091212.1, RBKS, DMTF1-AS1, RALGDS, POLR2K, NUBPL, LARS2, SMCHD1, ARID3B, ENSG00000261439, COQ5, VPS35, FDXR, RNASEH1-DT, ZNF329, SF3A3,
HMGB2, NECAP2, LOC105374308, AC073283.2, AL691482.3, ENSG00000260774, METAP2, ZNF688, ENSG00000242073, ZNF561-AS1, FAM216A, COG8, ANKRD26, WDR33, RMRP, TARBP2, ZNF2, RPS20, ZNF695, CDKN2C, ATP6V1G2, RPS15, PCSK1, PIK3R3, GOT2,
MZT1, PNPT1, SPTBN4, ANO8, ARL8B, ZNF213-AS1, CHMP7, UGGT1, ENSG00000249572, AL139383.1, SHLD3, PLOD1, ENSG00000272259, ENSG00000229388, AC016738.1, IRF9, VAC14, CLN5, NKAIN1, RNF139-DT, RAE1, LINC00216, FBXO43, SMPD3, MGRN1,
MTHFD1L, HNF4A, PPP5D1P, ENSG00000258728, L2HGDH, DSP, SSR3, ZNF227, DPH3, TLCD4, HNRNPK, TERF2, ADD1, LOC100996437, DDX18, RNU6-323P, CALM2, MIA2, RAD54L, AL360012.1, ENSG00000269533, EP400P1, PUS7L, GPHN, TEX2,
LINC00513, RBMS1, CHGA, PPP2CB, KIF2C, METTL22, TBL3, HDAC5, C1orf53, ODC1, PGM1, MYSM1, NUF2, CEP250, TAS1R1, RNF220, ENSG00000227236, AC017083.1, E2F6, MELK, PELO, TRIM16, FHL1P1, RLF, RNF6,
NDUFA7, ZNF425, PCGF5, DNAJB2, CCDC88A, ENSG00000164053, DCP1B, H2BC8, ENSG00000267036, KLHL11, WDR59, TMEM14C, ATP1A1, SLC38A7, ZNF33A, DCTN4, NOP58, ALG2, ENSG00000214439, RPL26L1, MRRF, LINC01270, SBNO1-AS1, STT3A-AS1, TTC12-DT,
NSUN4, HADHA, MIR7-3, ENSG00000212978, B4GALT4, PAICS, MYO18A, MT2A, AL020997.2, SDHAF3, C9orf85, HSBP1L1, UTP23, SCARNA16, RPS18, DGKG, HK2-DT, ADGRB3, UBA6, ENSG00000203441, VWA7, RPL9P14, CFAP96, SRFBP1, NTMT1,
CDK5RAP3, PSME3IP1, BLOC1S5-TXNDC5, POLR1F, C1orf174, POLR3C, GTF2E1, SNRPB, KLRG1, ENSG00000259522, LOC124902769, MAP3K7, SLC4A1AP, UPF3A, AC008897.2, KDM5A, DAGLB, PINK1, RFXANK, AREL1, ENSG00000245910, H1-4, ZNF689, NFKBIA, ZNF600,
DPH2, ATXN1L, PLXNB1, ELF3, ILK, C19orf53, ENSG00000171570, NRDC, ANAPC16, STK10, KLF11, OTULIN-DT, ZBTB6, SUMF2, NDUFB4, TIGD2, TBCC, TMX2, SACK1D, RIOK3, LSM11, MCRIP2, RPS6KL1, STX8, CDKN2D,
STOML1, ENSG00000259424, SPHK1, DUS2, TUBD1, FOS, C1QBP, ENSG00000279306, MAP3K3, SUCLG1, AKR7A2, CD101-AS1, PDE4C, FKBP14, STX18, ZFR, PPAN, EEF1A1P23, HEXA-AS1, TVP23C-CDRT4, LRRC28, TRIP10, TECPR1, CNBP, UFM1,
SLC66A3, IDH3A, SNX11, SCRT1, PTBP1, ITPR1, CNTD1, ENSG00000227482, DEPDC1, SNX1, HIKESHI, HEMK1, IER2, CBFB, FAM234A, RABEP2, RMP24, AC008738.2, SF3A2, PAQR3, DCTPP1, GPBP1L1, RNA5SP60, RAPH1, CBX3P2,
NET1, TIMM22, COX14, SRRM2, GEN1, ERBB2, ZNF398, EMX1, HSPE1, ASXL1, UBL7, EXOC3L1, TCTN1, SPAG4, ANAPC5, CASKIN2, BLM, SYP, CDC27, PARGP1, ACTL6B, ODAD4, NELFB, CEP72, MINPP1,
MRPS14, ZNF669, RNASEK, MRPS22, MRPS34, LAPTM4A, SGTA, XRN1, TSGA10, MCEE, RPF2, GARRE1, C14orf93, SHLD1, AC079305.3, AC139530.1, PLEKHA8P1, PTPRG, FOXP4, ZNF580, PSMG3-AS1, ENSG00000215878, AC023509.3, ENSG00000260093, HEXD,
HIF1A, ENSG00000215067, H2BC4, RPL29, RPAP1, THAP8, TMX1, ZNF207, TOPBP1, CDK6, SREBF2, SNRPF-DT, IL32, SSU72-AS1, SYN3, NUDT6, MSANTD2, PSMC4, ASB8, BNIP1, NRXN1, SEC13, ZNF24, LMTK2, DEDD2,
LINC01962, WAC, NDUFAF1, LIN9, ENSG00000235354, ATG14, EEPD1, SMG5, EIF4EBP3, SECISBP2L, TMEM183A, TAOK1, ADGRL1-AS1, USP2, STAM2, UXS1, ENSG00000283208, AARS1, NCK1, PATL2, FANCD2, RFX2, METTL8, ENSG00000246250, DOCK6,
PRPF19, AC073896.4, FRMD8, RBM45, SMC6, ANKRD46, PTMA, EIF4E2, KMT2C, EEF1G, ENSG00000258325, AC079610.1, HEXIM2, FBXO33, CCP110, EIF1, ENSG00000228144, TBCB, TUBGCP6, ZNF528, MCM2, ELP3, ENSG00000250600, ENSG00000256377, MALSU1,
DEMA1, ENSG00000223398, CTDSP1, AL161668.1, RNF43, KCNJ11, MYCBP2, TXNL1, PEX13, JOSD1, AL049597.2, RASAL2, NFIL3, DRC9, ARFIP1, H4C2, HMMR, FBXW2, ATAD5, RASAL2-AS1, SNORD45C, NDUFA5, CHRNA4, ASB6, BRMS1L,
NUFIP2, NEDD4L, LINC01134, RBL1, CCDC28A-AS1, EPB41L2, ENSG00000141979, GPN3, NAE1, TUBA3FP, FAABTP, EIF1AD, LYPLAL1-DT, SPATA2L, TBCK, EMC1-AS1, SELENOH, ZNF789, GNB1, USP39, TMUB2, UBFD1, PRRC2A, RAB3C, TGOLN2,
TLCD3B, ZNF10, AC009560.1, DCPH1, CDC25C, PPP1R13L, CWF19L2, SETDB1, ENSG00000261029, CHD8, H1-2, WDR4, PPIL2, EWSAT1, MLH1, P3H1, LBR, RALY, MPLKIP, FSD1L, AP4B1, TCEA2, ENSG00000262772, NEK10, ENSG00000280440,
BTBD1, TIGD4, TRMT1, NFIA, UBE2F, UNC50, CCT6A, APC, SEPTIN9, UBQLN4, PACRGL, PA2G4, DLGAP4, TTLL12, YAE1-DT, ENSG00000223745, MATK, NUP153, ASAH1, RTN4IP1, PFDN5, TBCD, SLC35E1, PPP1R42, NOP16,
VRK1, CDH24, ENSG00000272721, RGS9, ENSG00000280277, NAB2, PHF19, AL358933.1, SLF1, PAIP2, GNAI3, KIF3B, SH3TC1, GCN1, KRR1, CADM2, PLEKHA8, CRYZ, AL160291.1, MSL1, ENSG00000280987, EXOC3, TRAF3IP2-AS1, CCDC150, ATPSCKMT,
RPLP2, AC092720.1, EXOSC5, LSM7, SNX9, ENSG00000248101, HSDL2, CASP9, TGIF1, PSMD13, ALKBH3, GUSB, ENSG00000262879, STN1, CHCHD4, SOX12, IRF2, DVL2, SEPTIN7P2, EIF6, ENSG00000271855, ENSG00000257252, EIF3E, SCNN1A, VDAC2,
TMEM214, PIMREG, CEP41, SLC25A38, MET, TRIM23, DBP, SLC25A42, ZNF799, RAD17, CRYM, ZBTB9, RPL41, AP1G2, KIF2A, FLJ30679, TARS1, TMEM18, KDM2A, ZNF280C, MIR924HG, EXOC2, NELFE, RING1, POLR2G,
PTK6, IRF2BP2, OSTC, CTNND1, WIZ, AC012615.1, CSNK2A1, YBEY, NRBP1, DPM1, PMS2, KLC1, ACSS2, AL139412.1, CEP192, PCNP, SCG2, TAF5L, ENSG00000224358, PPP4R2, ANKRD16, NCBP2AS2, ENSG00000111850, TAFA2, COG6,
GNAI2, ENSG00000247844, TM4SF5, ACP6, TPP2, ENSG00000260281, FBXO25, NFKB2, UNC13A, ZGRF1, RRP12, ZBED5-AS1, VPS25, IMP4, PFKFB4, ENSG00000260404, MFAP1, ITFG2, TPRA1, BACE1, CDC6, CCDC97, KPNA2, MBIP, ENSG00000259347,
ING5, TMEM91, GRPEL2, ITGB2, ITPRID2, AGFG2, ZNF202, CALR3, PARP16, RPL7L1, GNB1-DT, ARHGEF2, FAM32A, PHYH, RPL31, VTN, TMEM223, KANSL1L, AC083880.1, NOXA1, ENSG00000273724, SWI5, ZSCAN20, ARPC4, ZNF138,
ENSG00000277524, ZFYVE1, PAM16, TM2D1, GOPC, SPACA6, NRM, HUS1, PET117, FBXO7, LINC01775, MYL6, CLU, AL356488.2, SLC35F6, IPO7, PRPF6, ENSG00000255513, EDEM3, TNFRSF14, GINM1, RBPJ, TMEM41B, IRF2BPL, SH3PXD2A,
KLLN, HERC5, BMS1P4, SIPA1L3, ENSG00000279283, WDR93, EXOSC1, GOLGA8A, MAVS, SUV39H2, MAPK6, PWP1, TCERG1, TRIM44, SNORD46, PEX12, AL158151.3, ZFP14, PPP1R12A, AKR1C1, TSR1, CHPF2, AGAP1-IT1, RMND5A, CCDC88B,
OPRM1, RAPGEF6, FPGT, TCF12, RPL13, SRRM3, FAM47E, ATP6V1G1, C16orf86, AL513211.1, RRS1-DT, AIRIM, CFAP251, ENSG00000213160, PDCD6, CCNB2, CHTF18, BCAT1, UBE2F-SCLY, TRADD, MPV17L2, MARCHF4, ENSG00000279663, SNU13, NFIC,
MTMR2, AL132857.1, SLC44A2, R3HDM2, POMP, ERGIC1, COASY, DYNLT4, R3HDML-AS1, USP15, ENSG00000257135, NECAB3, PCSK4, AC010654.1, CRIM1, TPMT, TMEM234, AMPD2, STARD6, ENSG00000273189, CCDC28A, RESP18, CARS2, AC007881.3, TMEM267,
ZFAND2A, EIF4A1, TBL1X, ITGA1, ZNF430, CYB5D1, STK40, STARD13, NCOA4, TTC5, SMAD3-AS1, CALCOCO2, ABALON, FAM227A, ESF1, ID2-AS1, PHYHIPL, UBR1, UQCC6, TKFC, GCC2, DYRK4, SHARPIN, LYRM2, PPP1CC,
CTDNEP1, SNHG32, ENSG00000235501, CC2D1B, RPS16, QPCTL, UTP3, PLD1, SMPD4, SMG1P1, ENSG00000258704, TIMM9, KCTD5, RNVU1-26, ADGRG6, TAB2, LOC101927702, ENSG00000237601, TYW3, PPP1R7, TEN1, RPL38, VAPA, HAX1, MIR9-3HG,
CD8A, FASTKD4, ENSG00000224505, SPAG16, TMEM179, CGRRF1, TRIM28, MSTO1, KPNB1, CETN3, DET1, LTBR, ELOVL2-AS1, DIMT1, RAD9B, HEATR1, TOLLIP-DT, GRK4, ACAA1, PACRG, MKNK1, ZNF784, GCHFR, HGS, ACOX3,
AP001062.2, C19orf44, SYMPK, GPATCH2, LACTB2, NSMCE4A, NMRAL1, SELENOOLP, SLBP, CHD9, BANP, ARG2, TCTA, RBM17, EEF1AKMT3, GGNBP2, AHCYL1, CEP78, CD19, MTFMT, TOB1-AS1, PPCDC, NXN, AGBL3, CRNKL1,
EIF2B3, ENSG00000260537, CHILL1, ANKHD1, GZF1, GAPVD1, HPS3, RFPL2, TNRC6B, ATAD3A, GTF2B, DHFR2, COPA, KMT2D, METTL2A, H2AC8, PPIG, USP33, PRLR, CNPPD1, U2SURP-AS1, IKZF3, ZSCAN12, RPS9, SMARCD1,
DBT, NCAPG2, RC3H2, PDE8A, CHMP4C, MTHFD1, SAR1B, CHCHD10, LIAS, ANP32E, SBDS, RPN1, ENSG00000282381, NAA30, PPARGC1A, CKLF, VAMP7, CANT1, DUSP1, CCN2, UNK, GDAP1, DNAJB9, MAP3K2, TTC32,
PDK3, P3H4, MTF2, DCDC1, GFPT1, NDUFA13, SLC12A5, AC073263.2, SLC25A51, snoZ196, REPS1, AL356310.1, AP4M1, FOXA1, LUC7L3, NUP43, TOPORS, LINC03014, ZFP36, TRIB1, AC129492.2, AP003119.3, KIF14, TIRAP, UBA5,
SCARNA2, TSPYL1, SRPRA, RNF38, MIR320A, RETREG2, ADIPOR2, SCAMP2, GNPNAT1, AC015795.1, PLD6, ATF3, SPTLC1, ARID4A, PCID2, AC020910.5, PC, IRF2-DT, INKA1, TYMS, ZNF830, AC006238.1, DNAJC11, PPIL4, SQSTM1,
SNHG20, TAF8, DALRD3, VPS33B, PLXDC1, MYDGF, DCUN1D4, MATN3, CRLF3, MIMS1, TOMM6, SYNJ1, SNORD15A, ENSG00000115239, P4HB, SNRNP27, CIRBP, OAZ1, BOLA1, EPHX2, CPSF4, NR5A1, ZNF622, GSE1, ENSG00000224086,
RHCE, MRPS35, DPH5, PCK2, RAB7A, GRM1, NUP35, SLC7A7, MZT2A, SLC25A10, GLI4, AC080013.5, FBXO4, LRPPRC, COMMD9, DHX30, GRIA2, ENSG00000256566, CCDC3, UGT2A3, SCAND1, SDC2, RRM1, PARPBP, NEK2-DT,
HBP1, AP3S2, DHX15, NKTR, SIRAL2, RALGAPA1, AC128709.3, COG4, GLDC, PRELID1, THOC6, DPH5-DT, IBA57-DT, LAP3, UCHL3, ENSG00000178636, AC116025.2, ENSG00000283590, CLBA1, SLTM, PHAF1, SCIRT, TMPO, EMD, TDP2,
MAN2C1, CKLF-CMTM1, RTEL1, AMOTL2, UTP6, THTPA, PPM1F, SNORD118, MIR3190, SSB, SLC22A23, COPS8, GRM2, ENSG00000259687, SLC61A1, TMEM177, P4HA1, SLC25A30, PLXNB2, SNHG8, AKAP1, FRG1, MIEN1, ENSG00000269961, MTUS1-DT,
ENSG00000253133, TRIM15, KAT14, IRAK4, HSPA14, C8orf33, ORC2, FBXO30, EXOC8, RN7SL1, POLR2C, SNRPD1, ODF2, WDR11, SNRPD3, SLC49A4, CHAF1A, GLO1, CES1, GALK2, UFSP2, ENSG00000279859, IMMT, BX323046.1, PYGB,
ENSG00000253603, SNORD43, CUTC, BPGM, TAF9, NEU1, SNRPA1-DT, MAPRE2, HSD17B1-AS1, SNORA48, MED22, JAGN1, UFD1, ACP2, TTLL11, CPLANE1, UBXN2B, NMT1, AAR2, TRIB3, NDUFS3, ENSG00000262294, TMEM150A, CENPO, ERG28,
AC011445.2, ENSG00000230658, GTF2IRD1P1, MSMO1, AC005523.1, CCDC127, TBC1D22B, PNKP, FGFR4, GCC2-AS1, NAA38, KIDINS220, GTF3C1, ENC1, PRR3, ZKSCAN8, ZNF44, AC005696.1, NCAPD3, ZSCAN29, NCEH1, SRSF2, SBNO1, YKT6, ATG7,
DUSP19, MCAT, DSTYK, MFSD11, EXOC5, COQ10B, ENSG00000279613, YWHAB, WDR45B, ZNF324B, DNAJC27, HSD17B8, GPN2, NSA2, SMARCA4, SLC9A3-OT1, ENSG00000236677, SCFD1, AL359711.2, ERLIN1, CCDC43, BMF, ENSG00000248275, SERGEF, WBP4,
ZNF19, TRUB2, VCL, KATNIP, TIMM44, LOC107986277, KLF5, PDE4A, PSMD14-DT, VTRNA1-2, RPP38, SKA2, SAR1A, LOC124900217, ACAP3, PREPL, SLC25A25, CPSF1, CCDC142, PI4K2A, TSACC, DNPEP-AS1, MIR4512, GNAS, OSGEPL1,
ENSG00000176124, MIRLET7IHG, SMIM30, ZNF551, TAF3, SCO1, LOC122526780, KIF16B, PPT2, LOC124904048, ZNF530, MCFD2, ENSG00000140650, GON4L, HCG27, TMEM123, AL359878.1, AATF, HIRA, B4GALT5, OXNAD1, ENSG00000220412, METTL23, RNU7-27P, MRPL4,
TTK, GNL1, PSAT1, ZNF790, SEC61B, SLC75A1, RTEL1-TNFRSF6B, TXNDC9, ATPAF1, ENSG00000279140, MOB3A, MTF1, CCDC159, MCM8, ERI1, SPCS1, FANCA, MARCHF7, TMEM129, LDAF1, PIGL, BSG, TANK, MITD1, AFG3L2,
CCDC34, CSDE1, STX18-AS1, HIPK2, AC012676.3, COX10, CETN3-AS1, MALT1, PSTK, TSEN54, ENSG00000268744, HAUS2, AC022509.3, YPEL3, SELENBP1, ERI2, ETV5, ZNF205, LINC01586, CPS1, LSM2, DUSP10, CDCA5, CANX, VPS29,
SIL1, COA3, TMCO1, TAF11, RPSAP31, EFHB, HSPA1A, MAK16, ADPRHL1, AC090844.2, GAS2, CAGE1, ENSG00000273154, COBLL1, PFN2, RNF130, RNF121, ANKRD39, TCHP, SETD3, WDR48, FOXA3, RAB3GAP2, CSE1L-DT, SETDB2,
GIT1, VPS4A, ZNHIT3, ENSG00000270344, DEF6, MXD1, RAB4A-AS1, TENT2, ZNF488, MAP3K8, TMEM167B-DT, DDX19A-DT, TRIM37, B4GAT1, RABL2B, ENSG00000224032, PGBD4, ZGPAT, IER3IP1, APOL2, ARPC4-TTLL3, PFKM, QTRT2, TMEM248, MRFAP1L2,
MVK, HIF1AN, UBE2V1, ZNF629, TERF1, TBC1D15, AC113146.1, LINC02762, RBBP4, LENG1, AC010761.6, RPL34-DT, ARPP19, ZC3H7A, KDM2B, NDUFB3, GBA1, NSUN3, ABCE1, C20orf204, ZBTB37, ENSG00000258465, TET1, ZC3H14, HERC1,
ENSG00000261574, CHMP4A, VPS52, ZSCAN21, ARF4, COX7A2, VMA22, SLC25A11, ENSG00000231113, SEC23B, RNF8, TMEM167B, AFG2B, ENSG00000224916, ENKUR, SRP72P2, TCP1, HEG1, ENSG00000275406, BRCA2, TOR1AIP1, SPATA41, CLCN5, KNSTRN, CPD,
POLR3F, SPCS2, PGM3, GPR19, PNKD, ENSG00000256861, HSPA1L, HMOX2, ENSG00000276089, NINL, ENSG00000272410, LOC100507053, ASB16-AS1, ZSCAN32, PUS1, TMEM70, RHOF, UNC13B, AF213884.3, TREX1, RO60, ENSG00000261459, MATCAP2, HMGB3P22, GARNL3,
NGDN, LINC02166, ENSG00000258504, UQCRC1, CALU, CLASP2, RPL3, NDUFAF2, ETF1, SNHG15, LIMK1, GMNN, AP003068.1, TPD52L2, COQ4, TLE3, NREP, SFSWAP, USHBP1, ZNF410, KCTD6, INPP5B, UBR5, AKAP2, C5orf22,
MIR191, ARMH3, LLPH, LINC02482, EIF4ENIF1, TROAP, SPRTN, ANGPTL8, BRIP1, BAIAP2-DT, NDUFB7, ENSG00000278050, SF3B6, ACSL5, DRG1, LZIC, AAAS, ARHGEF12, ESCO2, RPA2, ACO2, RNF103-CHMP3, SMAD2, KNTC1, FLVCR1-DT,
C11orf24, ZFHX3-AS1, RPL22, AC114956.1, RNF187, DSE, SEC14L5, UTP15, PSMD7-DT, ZNF781, WASHC2A, LRRC47, CCT4, ENSG00000223473, ZNF460, LOC100128362, CCT3, PPP1R3C, CAAP1, GINS4, LINC01572, NUDT18, NDUFAF6, ENSG00000240790, CHPT1,
ENSG00000227492, ENSG00000256030, ZNF439, TMEM8B, AUNIP, MERTK, SPACA9, HYCC2, RXFP4, HSPA1B, RTKN2, FAF1, ESPL1, DARS1, PDCD2, AP3B1, FBXO11, AIG1, EXD3, RAB11FIP3, AL033528.2, ENSG00000230955, ENSG00000279879, RHBDD3, AC010976.1,
TXNDC5, RPAP3, ENSG00000277502, GOLIM4, MED8, FAHD2A, CACNB1, BABAM2, RNASEH2A, ARL16, SLC25A6, ELF1, LASP1, C2CD4A, ENDOV, ENSG00000256966, AP001437.1, XTBD1, ZNF674, AC004233.1, AC243571.2, ARMC2, BRD9, ENSG00000228274, MTERF3
